# congenital chylothorax

Organism: Homo sapiens
Source: Alliance of Genome Resources disease annotations
Evidence codes: IEA electronic annotation

A pleural disease characterized by the accumulation of chyle within the pleural space leading to respiratory distress, malnutrition and immunological compromise, either immediately after birth or within the first few weeks of life.

Associated genes (2):
- ELK3 (ETS transcription factor ELK3): implicated via orthology, IEA based on Elk3 (Mmu)
- ITGA9 (integrin subunit alpha 9): implicated via orthology, IEA based on Itga9 (Mmu)

Identifier: DOID:0060646
Synonyms: congenital hydrothorax
Parent terms: is a physical disorder; is a Chylothorax
